Organism: Mus musculus
Source: Enrichr library Allen Brain Atlas 10x scRNA 2021
Set type: marker genes of a cell type
Resource: https://portal.brain-map.org/

Up-regulated or higher (75):
Acd, Arhgap10, Atf6, Cdkn1a, Cinp, Cisd2, Cop1, Cux1, Cystm1, Dcun1d5, Dgcr6, Dnajb5, Dot1l, Dusp14, Dusp18, Dusp6, Egln1, Egr2, Fbxo33, Fmnl1, Fndc3a, Frmd6, Gm19531, Gm1976, Gm8186,
Gpr162, Ifrd1, Ing2, Irak1bp1, Itgav, Junb, Kcnv1, Lsm2, Mamld1, Map9, Mapk4, Mettl9, Mir9-3hg, Mrpl48, Nectin1, Nectin3, Arc, Nr4a1, Nrdc, Pak6, Pard6a, Pcsk1, Pde7b, Pdp1, Pdzd2,
Per2, Phf21b, Pitpnm2, Pmepa1, Polr2j, Prkg2, Prr7, Cap1, Rab5if, Rps6ka2, Sik2, Snrpg, Spats2l, Spcs1, Stard8, Tamalin, Tbc1d30, Tet3, Tmem198, Trak1, Trank1, Tsnax, Ubtd2, Whr1, Yrdc

Down-regulated or lower (12):
Crebrf, Dlc1, Elavl2, Gm10036, Gm9493, Kcnab1, Rpl10a, Rpl18, Rpl35rt, Rps18-ps5, Runx1t1, Slc35f1

Gene set: Mouse 182 L2/3 IT CTX
